Organism: Mus musculus (genes given as human orthologs)
Source: Harmonizome dataset Allen Brain Atlas Adult Mouse Brain Tissue Gene Expression Profiles
Set type: tissue
Association: gene-tissue associations by differential expression of gene across tissues
Measurement: gene expression by in situ hybridization

High expression (205):
PRDX2, NFKBIB, FEN1, CNGB3, PXMP4, CLEC12B, GJD3, NPAS1, PTGER2, LYZL4, TFF3, MAOA, SPX, SLC6A2, REG3A, MRPL21, SCGB3A1, PPP2R2D, SPSB2, C19orf81, CERS3, FAM228A, S100A9, RUVBL2, GFRA4,
FKBP11, OR51F2, ASPSCR1, RNF113A, RPS18, NKAIN4, TTC23L, IDI1, KDM2B, DBH, TMEM81, PPARGC1A, STAT2, LRSAM1, ACSM2A, PGM3, PLXNA1, RARS1, PLCXD3, AHNAK, LENG1, PRR14L, SAE1, TMEM86B, DTX3L,
ZFP91, MPST, KCNG2, ARMCX6, CDV3, ZFTRAF1, NAA25, C2orf76, DRG1, FAABTP, EXD1, SLC4A9, CHIC2, GAMT, KCNJ1, ARHGEF18, LNPEP, OR51I1, SLC9D1, GULP1, LIPM, GIMAP6, IARS2, SEC23A, KIF16B,
TECTA, RASSF5, SGCA, RETSAT, CKAP5, SERPINE1, TMIGD1, PCGF5, EIF4E2, CSTPP1, RBM46, APOH, RAC3, OR4B1, ARL14EPL, BRIX1, OVGP1, BCL2L13, MUS81, RRAGA, DES, PWWP2B, C6orf163, RAB8A, VEGFD,
UBR1, KPNA2, NDUFAF7, ITSN2, HEPACAM2, TPD52L3, RWDD1, PDCL3, ABCA1, SLC19A3, CA1, CTSE, PPEF1, PMS1, NOX3, RPP30, TIMM10, IFRD2, TMCO6, EID3, FIGNL1, USP6NL, KATNIP, MMP1, TANGO6,
EYA3, VAC14, OR1N2, PDCD11, SCN4A, BLOC1S6, TRAF1, RASSF6, TFAP2C, PAX1, CPT1B, DOCK11, PAIP2B, MOBP, VPS33B, CLDN18, CLK3, UGT1A6, LGR4, MAP3K13, FCHSD2, ZMAT2, DTX1, GPAA1, MPLKIP,
FGF9, SPATA33, TNKS, KLC1, FTO, HMCES, NUBP1, ICAM4, HYCC1, RANBP1, ANKK1, CDX4, HSDL1, AWAT2, SIMC1, YTHDC2, MRPL41, MCAM, PLIN3, MARF1, TSHR, TCAIM, ARHGEF10, SKP1, MTO1,
WWOX, MAK16, FYTTD1, HSD17B2, UPP2, CTSW, EPB41L4A, PLIN5, WDR11, SLC29A2, DACH2, PAQR3, SLC7A6, TUFT1, VAV2, SALL1, SUV39H2, MIEN1, ARMH3, KCNK9, NQO2, SPACA3, NFASC, CCDC66, ARHGAP15,
AKTIP, RPL37, GPR143, KLHL31, BPIFB6

Low expression (272):
ADAM20, GSC2, P2RY1, FAM217B, HSCB, SPATA25, SNORC, TDO2, CYB5R2, C9orf40, CD109, C1QTNF9B, TXNDC2, CRADD, POU4F3, OSBPL1A, KRTCAP3, TMEM107, OR6K2, ANG, TFAP2E, ERCC8, RLIG1, CNOT8, DMRTB1,
SPAM1, SLURP1, C4orf51, PRELID2, CPA3, TCEANC, DYTN, TTLL6, GK, FOXC1, FBXO36, NPPC, RAMP1, TBX10, OIP5, NT5C2, FAM227A, MAP4K1, NDST1, AQR, TSGA13, ADAMTSL1, RTP2, STXBP2, KCNK7,
CHAC2, DBX2, RPP25L, CYP3A7, GPR33, MIXL1, RHOBTB2, UNC5C, RBM44, PIWIL4, OR6A2, ABHD15, GNA14, H2AC15, HSD17B14, AP4M1, ACVR1C, MAD2L2, FRAS1, CLEC4G, ANKRD34A, GNG10, UGT2B7, DUSP6, RTN4RL1,
CYBB, EHD2, OTUD6A, RYR1, PNLIPRP2, COL19A1, PCDHGA7, FJX1, KLHL3, IRF5, ITGA1, NRROS, FAM110D, ZBTB22, PBX1, ACSS1, HACD4, IFI44L, TNFSF18, ERBIN, EGLN3, IGFBP1, SPINDOC, TRIP13, SLC17A4,
DHTKD1, ARHGEF26, SLCO6A1, DAGLA, PCDHGB6, TMEM114, ZNF786, GAS2L3, SEC63, COMMD1, PTCRA, SMC4, CUZD1, PRDM14, RGS12, ARX, EXT2, TRIML1, CDON, FBXL7, DLGAP1, L3MBTL3, MYL12B, PLCB2, NLRP12,
TNFAIP8, STAT4, TICAM1, UBE2W, PTGES3L, WDR86, ADRA2B, SMAGP, TG, TBC1D21, OXNAD1, DENND10, CCL25, POLQ, CST11, HES1, NIPAL2, MTHFS, TTR, NEMP1, GTPBP1, VANGL1, DSC3, EMC2, DDX19A,
ZNF182, EGLN1, CFAP141, VIL1, TRIM11, H2BC18, POU4F2, IQCF1, CFAP97, C9orf43, IGSF21, HPX, C10orf62, EEF2KMT, TLCD2, TAF12, VAX1, CYP1A1, ZNF778, RALGAPB, SLC16A7, PCSK4, THRB, GBP7, GPATCH8,
HIVEP2, NRARP, AMN, CPED1, RDH5, TMEM181, EGFL6, CYSLTR2, MAPK4, BRD10, SMPD3, TTPA, SLC25A29, STKLD1, CD300LB, FKTN, TRIM6-TRIM34, FER1L5, XKR7, ISX, UCHL5, COX7A1, CFAP96, CCT6B, UCMA,
WDR17, ARHGAP5, OR8D4, C4orf17, MFSD2B, C5, SUSD5, CFAP65, GSTM2, RNFT1, MAN1C1, C20orf173, BSX, PPM1D, OR51D1, IGFN1, NRL, REM1, ZNF473, RMND5B, TSACC, RPP40, CEP112, EPGN, PTPN4,
LIN9, SLC6A18, AKR1C4, FOXG1, CIMIP6, SLC16A8, EPOR, TRAT1, GLDC, SLC10A1, LOC102288414, GLI2, LYPD4, SNX33, CCR8, SRPK3, DDX6, SLC8B1, ACVR2A, FCGR1A, CATSPERD, PEX11A, MYO9B, MFRP, PCDHGC5,
ALPI, ZP3, IL21R, DNAJC17, FSHR, UBA1, DCHS1, MEI1, DYDC2, PKNOX2, GPR15, ZNF558, KL, CASP8AP2, FOXL1, NLRP3, GPATCH2L, SPATA31G1, WDSUB1, ABL2, WBP2NL, ADAMTS12

Gene list: intermediate stratum of r1BL
